right ventricular compact myocardium morphogenesis
Rattus norvegicus, Gene Ontology annotations

The process in which the anatomical structures of the right ventricular compact myocardium are generated and organized.

Identifier: GO:0003226
Parent terms: is a right ventricular cardiac muscle tissue morphogenesis; is a ventricular compact myocardium morphogenesis
Aspect: biological process
Evidence codes: ISO sequence orthology

Genes annotated directly (1):
- Chd7 (chromodomain helicase DNA binding protein 7): acts upstream of or within, ISO
